Organism: Drosophila melanogaster
Source: FlyEnrichr library GO Biological Process 2018
Set type: genes annotated to a Gene Ontology biological process

Genes (62):
- Dhc1 (Dynein heavy chain 1)
- Bmcp (bmcp)
- Dnai2 (dynein, axonemal, intermediate chain 2)
- sosie (sosie)
- Atpalpha (Na pump alpha subunit)
- sei (seizure)
- CG5921 (uncharacterized protein)
- tous (testes of unusual size)
- dysc (dyschronic)
- nompB (no mechanoreceptor potential B)
- Ir75a (Ionotropic receptor 75a)
- nompC (no mechanoreceptor potential C)
- Klp64D (Kinesin-like protein at 64D)
- rdgA (retinal degeneration A)
- CG8086 (uncharacterized protein)
- hmw (hemingway)
- nompA (no mechanoreceptor potential A)
- tilB (touch insensitive larva B)
- f (forked)
- Eb1 (Eb1)
- Tmhs (Tetraspan membrane protein in hair cell stereocilia)
- trp (transient receptor potential)
- Fitm (Fat storage inducing transmembrane protein)
- Dnaaf4 (Dynein axonemal assembly factor 4)
- Dnaaf5 (Dynein axonemal assembly factor 5)
- CG9313 (uncharacterized protein)
- nrv3 (nervana 3)
- INPP5E (Inositol polyphosphate 5-phosphatase E)
- rempA (reduced mechanoreceptor potential A)
- inaD (inactivation no afterpotential D)
- Zmynd10 (Zinc finger MYND-type containing 10)
- dia (diaphanous)
- unc (uncoordinated)
- wtrw (water witch)
- Plp (Pericentrin-like protein)
- Dhc36C (Dynein heavy chain at 36C)
- CAP (CAP)
- DCX-EMAP (Doublecortin-domain-containing echinoderm-microtubule-associated protein)
- Kap3 (Kinesin associated protein 3)
- trpl (transient receptor potential-like)
- gl (glass)
- ktub (king tubby)
- Ank2 (Ankyrin 2)
- Arr2 (Arrestin 2)
- Dhc93AB (Dynein heavy chain at 93AB)
- ct (cut)
- salr (spalt-related)
- Cam (Calmodulin)
- nrv2 (nervana 2)
- tko (technical knockout)
- Root (Rootletin)
- Rfx (Rfx)
- ato (atonal)
- iav (inactive)
- Rh6 (Rhodopsin 6)
- CG14636 (uncharacterized protein)
- bw (brown)
- ck (crinkled)
- salm (spalt major)
- btv (beethoven)
- stops (slow termination of phototransduction)
- Rh5 (Rhodopsin 5)

Gene list: sensory perception of sound (GO:0007605)
